# MAP2K1 (mitogen-activated protein kinase kinase 1)

Organism: Homo sapiens
Source: KEA3, STRING library
Content: functional partners from STRING

Associated proteins (2505):
A1BG-AS1, A2ML1, ABAT, ABCA1, ABCA13, ABCB1, ABCB4, ABCB5, ABCC6, ABCG2, ABI1, ABL1, ABL2, ABR, ACADM, ACAN, ACE, ACKR3, ACLY, ACTA1, ACTA2, ACTB, ACTC1, ACTG1, ACTG2,
ACTL6A, ACTL6B, ACTR10, ACVR1, ACVR1B, ACVR1C, ACVR2A, ACVR2B, ACVRL1, ADA, ADAM10, ADAM17, ADAM9, ADARB1, ADCK1, ADCK2, ADCY1, ADCY10, ADCY2, ADCY3, ADCY4, ADCY5, ADCY6, ADCY7, ADCY8,
ADCY9, ADCYAP1, ADGRG6, ADGRL3, ADIPOQ, ADORA1, ADORA2A, ADORA2B, ADORA3, ADRB2, AFDN, AFG2A, AFG2B, AFP, AGFG1, AGGF1, AGK, AGO2, AGT, AGTR1, AGTRAP, AHR, AIF1, AIMP1, AKAP12,
AKAP13, AKAP17A, AKAP9, AKR1A1, AKR1B1, AKR1B10, AKR1B15, AKT1, AKT1S1, AKT2, AKT3, AKTIP, ALAS1, ALAS2, ALB, ALDH3A1, ALDH3A2, ALDH7A1, ALG3, ALK, ALKAL2, ALOX12, ALOX5, ALPL, AMHR2,
ANGPT1, ANGPT2, ANKK1, ANTXR1, ANTXR2, ANXA1, ANXA5, AP2M1, AP3B1, APAF1, APBB1, APBB1IP, APC, APEH, APOE, APOL1, APOL2, APOL4, APP, APPL1, AR, ARAF, AREG, ARF1, ARF3,
ARF4, ARF5, ARF6, ARHGAP1, ARHGAP27, ARHGAP35, ARHGDIA, ARHGEF1, ARHGEF11, ARHGEF12, ARHGEF15, ARHGEF16, ARHGEF18, ARHGEF19, ARHGEF2, ARHGEF26, ARHGEF28, ARHGEF3, ARHGEF35, ARHGEF4, ARHGEF5, ARID1A, ARID2, ARL1, ARL10,
ARL11, ARL13B, ARL14, ARL15, ARL16, ARL17A, ARL17B, ARL3, ARL4A, ARL4C, ARL4D, ARL5A, ARL5B, ARL5C, ARL6, ARL8A, ARL8B, ARL9, ARR3, ARRB1, ARRB2, ARSJ, ASPM, ASPSCR1, ATAD2B,
ATCAY, ATF1, ATF2, ATF3, ATF4, ATF7, ATG5, ATG7, ATIC, ATM, ATP5F1A, ATP6V1A, ATP7A, ATP7B, ATR, ATRX, AURKA, AURKB, AURKC, AUTS2, AXIN1, AXIN2, AXL, B2M, BACE1,
BAD, BAG1, BAK1, BANF1, BANP, BATF, BATF2, BATF3, BAX, BBC3, BBOX1, BCAR1, BCKDK, BCL10, BCL2, BCL2A1, BCL2L1, BCL2L11, BCL2L2, BCL3, BCL6, BCL6B, BCR, BDNF, BECN1,
BGLAP, BGN, BHLHE40, BIRC2, BIRC3, BIRC5, BIRC6, BLK, BLNK, BLVRA, BLVRB, BMAL1, BMI1, BMP2, BMP4, BMP7, BMPR1A, BMPR1B, BMPR2, BMS1, BMX, BNIP3, BOLA2, BOLA2B, BRAF,
BRAP, BRCA1, BRCA2, BRD2, BRD3, BRD4, BRDT, BTC, BTK, BTRC, BUB1, BUB1B, BUB1B-PAK6, BUB3, BYSL, C1QBP, C5AR1, C5AR2, CA2, CAB39, CABIN1, CACNA1G, CADPS2, CALM1, CALM2,
CALM3, CALR, CALU, CAMK1, CAMK1D, CAMK1G, CAMK2A, CAMK2D, CAMK2G, CAMK4, CAMKK1, CAMKK2, CAMKV, CANX, CAPN1, CAPN13, CAPN2, CAPN3, CAPN8, CAPN9, CAPS, CAPS2, CAPSL, CARD11, CARM1,
CASP1, CASP2, CASP3, CASP6, CASP7, CASP8, CASP9, CASQ1, CASR, CAT, CAV1, CBFB, CBL, CCDC13, CCDC186, CCDC6, CCK, CCL11, CCL2, CCL20, CCL3, CCL4, CCL5, CCM2, CCN1,
CCN2, CCNA1, CCNA2, CCNB1, CCNB2, CCNC, CCND1, CCND2, CCND3, CCNE1, CCNE2, CCNI, CCNY, CCR1, CCR2, CCR5, CCR7, CD19, CD1A, CD1D, CD207, CD24, CD247, CD274, CD28,
CD34, CD38, CD40, CD40LG, CD44, CD48, CD68, CD69, CD80, CD82, CD86, CD8A, CDC14A, CDC14B, CDC25A, CDC25B, CDC25C, CDC34, CDC37, CDC37L1, CDC42, CDC42BPA, CDC42BPB, CDC42BPG, CDC5L,
CDC7, CDH1, CDH17, CDH2, CDH5, CDIPT, CDK1, CDK10, CDK12, CDK13, CDK14, CDK15, CDK16, CDK17, CDK18, CDK2, CDK3, CDK4, CDK5, CDK5R1, CDK6, CDK7, CDK9, CDKL1, CDKL2,
CDKN1A, CDKN1B, CDKN1C, CDKN2A, CDKN2B, CDKN2D, CDKN3, CDX2, CEBPA, CEBPB, CENPB, CENPBD1P, CENPC, CENPE, CFC1, CFL1, CFLAR, CHEK1, CHEK2, CHGA, CHI3L1, CHKA, CHL1, CHN1, CHP1,
CHP2, CHRM1, CHRM4, CHRNA4, CHRNA7, CHUK, CIB1, CIB4, CIC, CIP2A, CISH, CIT, CLCN6, CLDN5, CLEC3B, CLINT1, CLIP1, CLOCK, CLPTM1L, CNKSR1, CNKSR2, CNOT2, CNR1, CNTF, COL18A1,
COL1A1, COL1A2, COL2A1, COL3A1, COMT, COP1, CORT, COTL1, COX4I1, CPEB1, CPLANE2, CPNE1, CPNE4, CRB1, CRB2, CREB1, CREB5, CREBBP, CREM, CRH, CRK, CRKL, CRTC1, CRYAA, CRYAB,
CRYBA1, CRYBB2, CRYGA, CRYGC, CRYGS, CSF1, CSF1R, CSF2, CSF3, CSK, CSNK1A1, CSNK2A1, CSNK2A2, CSNK2B, CTDSP2, CTF1, CTLA4, CTNNA1, CTNNB1, CTRL, CTSB, CTSD, CTSL, CTTN, CUL1,
CUL3, CUX1, CX3CL1, CXCL1, CXCL10, CXCL12, CXCL2, CXCL8, CXCR2, CXCR4, CYBA, CYBB, CYCS, CYLD, CYP19A1, CYP1A1, CYP3A4, CYTH1, DAO, DAOA, DAP, DAPK1, DAPK2, DAPK3, DAXX,
DAZL, DBN1, DBNL, DCC, DCLK1, DCLK2, DCLK3, DCP1A, DCT, DCX, DDAH2, DDIT3, DDIT4, DDR2, DDX10, DDX24, DDX27, DDX31, DDX3X, DDX41, DDX47, DDX49, DDX5, DDX51, DDX52,
DDX53, DDX54, DDX55, DDX56, DDX59, DECR1, DEFB4A, DGKE, DHH, DHX33, DIABLO, DICER1, DIRAS1, DIRAS2, DIRAS3, DIS3, DIS3L, DIS3L2, DISC1, DLG1, DLG4, DLL1, DLL4, DLST, DMBT1,
DMPK, DNAJC10, DNAJC27, DNAJC6, DNASE1, DNM1, DNMT1, DNMT3A, DNMT3B, DNTT, DOCK1, DOHH, DOLPP1, DOT1L, DRD1, DRD2, DRD3, DRD4, DRD5, DROSHA, DSCAM, DSCR8, DSTYK, DTNBP1, DUOX1,
DUSP1, DUSP10, DUSP12, DUSP13B, DUSP14, DUSP15, DUSP16, DUSP18, DUSP19, DUSP2, DUSP21, DUSP22, DUSP23, DUSP26, DUSP28, DUSP29, DUSP3, DUSP4, DUSP5, DUSP6, DUSP7, DUSP8, DUSP9, DVL1, DYRK1A,
DYRK2, E2F1, E2F3, E2F4, E2F5, E4F1, ECE1, ECE2, ECEL1, EDA, EDA2R, EDAR, EDARADD, EDN1, EDNRA, EDNRB, EEA1, EEF1A2, EEF2, EFHB, EFNA1, EFNB1, EFNB2, EFNB3, EFTUD2,
EGF, EGFR, EGR1, EGR2, EGR3, EIF2A, EIF2AK3, EIF2S1, EIF3B, EIF4A1, EIF4A2, EIF4B, EIF4E, EIF4EBP1, EIF4EBP2, EIF4G1, EIF4G2, EIF4G3, ELANE, ELAVL1, ELK1, ELK3, ELK4, ELL, ELN,
ELP1, EML4, ENO2, ENPP1, ENPP2, EOMES, EP300, EPHA1, EPHA10, EPHA2, EPHA3, EPHA4, EPHA5, EPHA6, EPHA7, EPHA8, EPHB1, EPHB2, EPHB3, EPHB4, EPHB6, EPM2A, EPO, EPOR, EPS15,
EPS8, ERAS, ERBB2, ERBB3, ERBB4, ERC1, ERCC1, ERCC6, EREG, ERN1, ERN2, ERP27, ERP44, ERVW-1, ESPL1, ESR1, ESR2, ESRP1, ESRRA, ESRRB, ESS2, ETS1, ETS2, ETV1, ETV4,
ETV5, ETV6, EWSR1, EXOSC10, EZH2, EZR, F10, F2, F2R, F2RL1, F3, FADD, FAM114A2, FAM131B, FARSB, FAS, FASLG, FASN, FBN1, FBN2, FBXW7, FBXW8, FCER1G, FCGR1A, FCGR1BP,
FCGR2A, FCGR2B, FCGR3A, FDPS, FEM1A, FER, FES, FGA, FGB, FGD1, FGD2, FGD3, FGD4, FGF1, FGF10, FGF11, FGF13, FGF19, FGF2, FGF21, FGF22, FGF3, FGF4, FGF5, FGF6,
FGF7, FGF8, FGF9, FGFR1, FGFR2, FGFR3, FGFR4, FGG, FGR, FHL1, FHL2, FHL3, FKBP1A, FKBP1C, FKBP7, FLNA, FLOT1, FLOT2, FLT1, FLT3, FLT3LG, FLT4, FMN1, FN1, FOS,
FOSB, FOSL1, FOSL2, FOXA1, FOXA2, FOXB1, FOXD3, FOXG1, FOXL2, FOXM1, FOXO1, FOXO3, FOXO4, FOXP3, FRK, FRMPD2, FRS2, FRS3, FST, FTSJ3, FURIN, FUT4, FXR1, FXYD5, FYB1,
FYN, FZD1, GAB1, GAB2, GABRB2, GABRR1, GADD45A, GAK, GALK2, GAMT, GAP43, GAPDH, GAPDHS, GARS1, GART, GAS6, GAST, GATA1, GATA2, GATA3, GATA4, GATA6, GCAT, GCG, GCLC,
GCM1, GDF15, GDNF, GEM, GFAP, GFRA1, GGT1, GGT2P, GGTLC3, GHDC, GHITM, GIT1, GJA1, GLI1, GLI2, GLI3, GMDS, GNA11, GNA12, GNA13, GNA14, GNA15, GNAI1, GNAI2, GNAI3,
GNAL, GNAO1, GNAQ, GNAS, GNAT1, GNAT2, GNAT3, GNAZ, GNB1, GNB2, GNB3, GNB4, GNB5, GNG2, GNRH1, GNRHR, GOLGA1, GOLGA2, GORASP1, GORASP2, GPD1, GPD1L, GPER1, GPN2, GRAP,
GRAP2, GRAPL, GRB10, GRB14, GRB2, GRB7, GRIA1, GRID2IP, GRIN1, GRIN2A, GRIN2B, GRK2, GRK5, GRM1, GRM3, GRM5, GSK3A, GSK3B, GSN, GSR, GSTA4, GSTM2, GSTM3, GSTM4, GTF2IRD2,
GTF2IRD2B, GTPBP4, GUK1, GYS1, GZMB, GZMM, H1-0, H2AX, H2BC1, H2BC21, H3-3A, H3-3B, H3-7, H4C1, H4C11, H4C12, H4C13, H4C14, H4C15, H4C16, H4C2, H4C3, H4C4, H4C5, H4C6,
H4C8, H4C9, HAS2, HASPIN, HBEGF, HCK, HCLS1, HCST, HDAC1, HDAC2, HDAC4, HDAC6, HDLBP, HELZ2, HEY1, HFE, HGF, HID1, HIF1A, HIPK2, HK1, HK2, HLA-B, HMGA2, HMGB1,
HMGCL, HMMR, HMOX1, HMOX2, HNF1A, HNF4A, HNRNPD, HNRNPL, HNRNPLL, HNRNPUL1, HOXA5, HPGDS, HPRT1, HRAS, HSD17B8, HSF1, HSF2, HSF4, HSFX1, HSFX2, HSP90AA1, HSP90AB1, HSP90B1, HSPA1A, HSPA4,
HSPA5, HSPA8, HSPA9, HSPB1, HSPB2, HSPB3, HTR2A, HTR7, HUNK, HUS1, HYAL2, ICAM1, ID1, IDH1, IDH2, IDH3A, IDO1, IER2, IFNA1, IFNA17, IFNA2, IFNA21, IFNB1, IFNG, IGF1,
IGF1R, IGF2, IGF2R, IGFBP1, IGFBP3, IGFBP5, IGHV4-38-2, IHH, IKBKB, IKBKE, IKBKG, IL10, IL11, IL13, IL15, IL17A, IL17RA, IL17RD, IL18, IL1A, IL1B, IL1R1, IL2, IL21, IL2RA,
IL2RB, IL2RG, IL3, IL33, IL33R, IL3RA, IL4, IL5, IL6, IL6R, IL7, ILK, ILKAP, INPP4B, INPP5D, INPPL1, INS, INSR, INSRR, IP6K1, IP6K2, IP6K3, IPMK, IPO7, IQCH,
IQGAP1, IQGAP2, IQGAP3, IRAK1, IRAK2, IRAK3, IRAK4, IRF1, IRF3, IRF9, IRS1, IRS2, ITCH, ITGA2, ITGA2B, ITGA3, ITGA4, ITGA5, ITGA6, ITGA8, ITGAE, ITGAM, ITGAV, ITGAX, ITGB1,
ITGB3, ITK, ITPKB, ITPKC, ITPR1, ITPR3, ITSN1, ITSN2, JAG1, JAG2, JAK1, JAK2, JAK3, JDP2, JMJD6, JRK, JRKL, JUN, JUNB, JUND, JUP, KAT5, KAT7, KAT8, KCNH2,
KCNJ3, KCNJ5, KDM1A, KDM4A, KDM4C, KDM7A, KDR, KEAP1, KEL, KIAA1549, KIF14, KIF17, KIF21B, KIF25, KIF5B, KIFC1, KIFC2, KIFC3, KIR2DL1, KIR2DL4, KIR3DL1, KIT, KITLG, KLF2, KLF4,
KLF5, KLHL24, KMT2C, KMT2D, KMT5A, KMT5B, KNG1, KPNA3, KRAS, KREMEN1, KREMEN2, KRT14, KRT19, KRT5, KRT8, KSR1, KSR2, KTI12, KTN1, LAMP1, LAMP5, LAMTOR1, LAMTOR2, LAMTOR3, LCK,
LCN2, LCP2, LDB3, LDHA, LDLR, LEF1, LEMD3, LEP, LEPR, LGALS1, LGALS3, LGALS4, LGR5, LIF, LIMK1, LIMK2, LIN28A, LINGO3, LMNA, LMNB1, LMOD1, LOX, LPXN, LRP1, LRP1B,
LRP5, LRP6, LRPAP1, LRRC47, LRRK1, LRRK2, LSM1, LSP1, LTK, LY96, LYN, LZTR1, MAD1L1, MAD2L1, MAF, MAGI2, MAGI3, MALRD1, MALT1, MAMDC4, MAOB, MAP1LC3A, MAP1LC3B, MAP2, MAP2K2,
MAP2K3, MAP2K4, MAP2K5, MAP2K6, MAP2K7, MAP3K1, MAP3K10, MAP3K11, MAP3K12, MAP3K13, MAP3K14, MAP3K19, MAP3K2, MAP3K20, MAP3K21, MAP3K3, MAP3K4, MAP3K5, MAP3K7, MAP3K8, MAP3K9, MAP4K2, MAP4K3, MAP4K5, MAPK1,
MAPK10, MAPK11, MAPK12, MAPK13, MAPK14, MAPK15, MAPK3, MAPK4, MAPK6, MAPK7, MAPK8, MAPK8IP1, MAPK8IP3, MAPK9, MAPKAP1, MAPKAPK2, MAPKAPK3, MAPKAPK5, MAPKBP1, MAPT, MARCKS, MARK1, MARK2, MARK3, MARS1,
MARS2, MAST1, MATK, MAX, MB, MBP, MC1R, MCF2, MCL1, MCM7, MDK, MDM2, MDM4, MEF2A, MEF2B, MEF2C, MEF2D, MELK, MEN1, MERTK, MET, MFN2, MGMT, MID2, MITF,
MKI67, MKKS, MKNK1, MKNK2, MLANA, MLH1, MLKL, MLST8, MME, MMEL1, MMP1, MMP10, MMP12, MMP13, MMP14, MMP15, MMP16, MMP17, MMP2, MMP24, MMP3, MMP7, MMP8, MMP9, MND1,
MOS, MOSPD2, MPO, MPRIP, MRAP, MRAS, MSH2, MSH6, MSI1, MSN, MST1R, MSTN, MT-CYB, MTA2, MTHFR, MTOR, MUC1, MUC5AC, MUSK, MX1, MYB, MYBL1, MYBL2, MYC, MYCL,
MYCN, MYD88, MYF5, MYF6, MYH1, MYH10, MYH11, MYH13, MYH14, MYH15, MYH2, MYH3, MYH4, MYH6, MYH7, MYH7B, MYH8, MYH9, MYL12A, MYL12B, MYL2, MYL3, MYL6B, MYL9, MYLK,
MYLK2, MYLK3, MYLK4, MYO16, MYO18A, MYO18B, MYO9A, MYO9B, MYOD1, MYOG, MYOM2, MYRF, MYT1, NAF1, NAMPT, NANOG, NAPSA, NAT10, NCAM1, NCF1, NCF2, NCF4, NCK1, NCOA1, NCOA3,
NCOA4, NCOR1, NCOR2, NCR1, NCR2, NEDD4, NEDD4L, NEDD9, NEK1, NEK10, NEK11, NEK2, NEK3, NEK4, NEK6, NEK7, NEK8, NEK9, NEO1, NES, NET1, NF1, NF2, NFAT5, NFATC1,
NFATC2, NFATC3, NFATC4, NFE2L2, NFKB1, NFKB2, NFKBIA, NFKBIB, NGDN, NGEF, NGF, NGFR, NHERF1, NHERF2, NHLH1, NIM1K, NKX2-1, NME1-NME2, NME2, NME8, NME9, NMNAT1, NMRK1, NMRK2, NOC3L,
NOG, NOL10, NOL3, NOM1, NOP14, NOP53, NOS1, NOS1AP, NOS2, NOS3, NOTCH1, NOTCH2, NOTCH2NLA, NOTCH3, NOTCH4, NOX1, NOX3, NOX4, NOX5, NPAS3, NPM1, NPNT, NPPA, NPPB, NPR2,
NPR3, NQO1, NR0B1, NR0B2, NR1I2, NR2C2, NR2F1, NR2F2, NR3C1, NR3C2, NR4A1, NR4A2, NRAS, NRG1, NRG3, NRGN, NRP1, NRXN1, NSF, NTF3, NTF4, NTN1, NTN4, NTRK1, NTRK2,
NTRK3, NUAK1, NUAK2, NUBP1, NUBP2, NUBPL, NUDC, NUDT9, NUMB, NUP153, NUTF2, OAZ1, OBSCN, OCLN, ODC1, OLIG2, OPRK1, OPRL1, OPRM1, OSM, OXSR1, P2RX1, P2RY2, P4HA1, P4HB,
PAFAH1B1, PAIP1, PAIP2, PAK1, PAK2, PAK3, PAK4, PAK5, PAPSS1, PARK7, PARP1, PARVA, PASK, PATL1, PATL2, PAX3, PAX8, PBK, PBRM1, PCBP1, PCBP2, PCBP3, PCBP4, PCSK1, PCSK6,
PCSK9, PDCD1, PDCD1LG2, PDCD2, PDCD4, PDCL3, PDE10A, PDE3B, PDE4A, PDE4B, PDGFA, PDGFB, PDGFC, PDGFD, PDGFRA, PDGFRB, PDGFRL, PDIA2, PDIA3, PDIA4, PDIA5, PDIA6, PDIK1L, PDILT, PDK1,
PDK2, PDK3, PDK4, PDLIM1, PDLIM2, PDLIM3, PDLIM4, PDLIM5, PDLIM7, PDP1, PDP2, PDPK1, PEA15, PEBP1, PEBP4, PECAM1, PER2, PES1, PFDN5, PFN1, PFN2, PFN4, PGF, PGK1, PGR,
PGS1, PHB1, PHB2, PHEX, PHKG1, PHKG2, PHLPP1, PHLPP2, PHOX2B, PI3, PI4K2A, PI4KB, PIGG, PIK3C2A, PIK3C2B, PIK3C3, PIK3CA, PIK3CB, PIK3CD, PIK3CG, PIK3R1, PIK3R2, PIK3R3, PIK3R4, PIK3R5,
PIK3R6, PIKFYVE, PIM1, PIM2, PIM3, PIN1, PIP4K2A, PIP4K2B, PIP4K2C, PIP5K1A, PIP5K1B, PIP5K1C, PIP5KL1, PKDCC, PKDREJ, PKM, PKMYT1, PKN1, PKN2, PKN3, PLA2G1B, PLA2G2A, PLA2G4A, PLA2G6, PLAT,
PLAU, PLAUR, PLCB1, PLCB2, PLCB3, PLCB4, PLCE1, PLCG1, PLCG2, PLD1, PLD2, PLEC, PLEK, PLEKHG5, PLEKHG6, PLEKHG7, PLG, PLIN3, PLK1, PLK3, PLXNA2, PMAIP1, PMEL, PMPCB, PNCK,
POGK, POGZ, POLR1C, POLR2B, POLR2C, POLR3K, POMC, POSTN, POTEF, POU5F1, PP2D1, PPA1, PPAN, PPARA, PPARG, PPARGC1A, PPAT, PPEF1, PPEF2, PPIA, PPL, PPM1A, PPM1B, PPM1D, PPM1E,
PPM1F, PPM1G, PPM1K, PPM1L, PPM1N, PPP1CA, PPP1CB, PPP1CC, PPP1R12A, PPP1R9B, PPP2CA, PPP2CB, PPP2R1A, PPP2R1B, PPP2R2A, PPP2R2B, PPP2R5B, PPP3CA, PPP3CB, PPP3CC, PPP3R1, PPP3R2, PPP4C, PPP4R2, PPP4R3A,
PPP4R3B, PPP5C, PPP5D1P, PPP6C, PPRC1, PPTC7, PRAM1, PRAME, PRDM10, PRDX2, PRDX3, PREX1, PREX2, PRF1, PRKAA1, PRKAA2, PRKACA, PRKACB, PRKACG, PRKAG1, PRKAG2, PRKAG3, PRKAR1A, PRKAR2A, PRKCA,
PRKCB, PRKCD, PRKCE, PRKCH, PRKCI, PRKCQ, PRKCZ, PRKD1, PRKDC, PRKN, PRKX, PRL, PRMT1, PRNP, PRODH, PROM1, PRORP, PRRT2, PSEN1, PSKH1, PSKH2, PSMC4, PSMC6, PSMD10, PSMD5,
PSTK, PTCH1, PTCH2, PTCRA, PTEN, PTF1A, PTGER1, PTGER3, PTGER4, PTGES, PTGES2, PTGS2, PTH, PTH1R, PTK2, PTK2B, PTK6, PTK7, PTPA, PTPDC1, PTPN1, PTPN11, PTPN12, PTPN13, PTPN14,
PTPN18, PTPN2, PTPN20, PTPN21, PTPN22, PTPN23, PTPN3, PTPN4, PTPN5, PTPN6, PTPN7, PTPN9, PTPRA, PTPRB, PTPRC, PTPRD, PTPRE, PTPRF, PTPRG, PTPRH, PTPRJ, PTPRK, PTPRM, PTPRN, PTPRN2,
PTPRO, PTPRQ, PTPRR, PTPRS, PTPRT, PTPRU, PTPRZ1, PTS, PTTG1, PVALB, PXN, QKI, RAB11A, RAB11B, RAB12, RAB14, RAB25, RAB2A, RAB2B, RAB39A, RAB39B, RAB41, RAB42, RAB4A, RAB4B,
RAB5A, RAB6A, RAB6B, RAB7A, RABL2A, RABL2B, RAC1, RAC2, RAC3, RACK1, RAD17, RAD51, RAD54B, RAD54L, RAE1, RAF1, RALA, RALB, RALGDS, RANBP1, RAP1A, RAP1B, RAP2A, RAP2B, RAP2C,
RAPGEF1, RAPGEF2, RAPGEF3, RAPGEF4, RAPGEF6, RARA, RASA1, RASA2, RASD1, RASD2, RASGRF1, RASGRF2, RASGRP1, RASGRP2, RASGRP3, RASGRP4, RASL10A, RASL10B, RASL11A, RASL11B, RASL12, RASSF1, RB1, RBFOX1, RBFOX3,
RBL1, RBM28, RCAN1, RDX, REC114, REC8, REL, RELA, RELB, REM1, REM2, REN, RERG, RERGL, RESP18, REST, RET, RGCC, RGL1, RGS12, RGS14, RGS2, RGS4, RHBDL3, RHEB,
RHEBL1, RHO, RHOA, RHOB, RHOBTB1, RHOBTB2, RHOBTB3, RHOC, RHOD, RHOF, RHOG, RHOH, RHOJ, RHOQ, RHOT1, RHOT2, RHOU, RHOV, RIBC2, RICTOR, RIN1, RIPK1, RIPK2, RIPK3, RIPK4,
RIT1, RIT2, RNASE1, RNASE3, RNASE9, RNASEL, RND1, RND2, RND3, RNF17, RNF187, RNF220, RNPEP, ROBO1, ROCK1, ROCK2, ROR1, ROR2, ROS1, RPE, RPL11, RPL5, RPS19, RPS20, RPS27A,
RPS3A, RPS6, RPS6KA1, RPS6KA2, RPS6KA3, RPS6KA4, RPS6KA5, RPS6KA6, RPS6KB1, RPS6KB2, RPTOR, RRAD, RRAS, RRAS2, RRP12, RSPO1, RTCA, RTKN, RTL10, RTN4, RTN4R, RUNX2, RUSC1, RXRA, RYK,
S100A4, S100A8, S100B, S1PR1, S1PR2, S1PR3, SAG, SCARB1, SCO2, SDAD1, SDC1, SDHB, SDHC, SELE, SELP, SEMA3A, SEMA3B, SEMA3C, SEMA3D, SEMA3E, SEMA3F, SEMA3G, SEMA4A, SEMA4B, SEMA4C,
SEMA4D, SEMA4F, SEMA4G, SEMA5A, SEMA5B, SEMA6A, SEMA6B, SEMA6C, SEMA6D, SEMA7A, SEPTIN1, SEPTIN12, SEPTIN2, SEPTIN3, SEPTIN4, SEPTIN5, SEPTIN7, SEPTIN9, SERPINA1, SERPINA4, SERPINE1, SERPINE2, SERPINF1, SET, SETD2,
SETD7, SFN, SFR1, SFTPA2, SGK1, SGK2, SGK3, SH3BP2, SHANK1, SHANK2, SHC1, SHC2, SHC3, SHC4, SHH, SHOC2, SIK1, SIL1, SIRT1, SIRT2, SIRT5, SKP1, SKP2, SLAMF1, SLC10A1,
SLC14A1, SLC14A2, SLC1A2, SLC25A1, SLC25A16, SLC25A19, SLC2A1, SLC2A4, SLC34A2, SLC39A1, SLC45A2, SLC5A5, SLC6A4, SLC9A1, SLIT1, SLIT3, SLK, SMAD1, SMAD2, SMAD3, SMAD4, SMAD5, SMAD6, SMAD7, SMARCA2,
SMARCA4, SMARCB1, SMG1, SMN1, SMO, SMUG1, SMURF1, SMYD2, SMYD3, SNAI1, SNAI2, SNAPC3, SNCA, SNCG, SND1, SNRNP70, SNX11, SNX3, SNX31, SOCS1, SOCS2, SOCS3, SOD1, SOD2, SOD3,
SOS1, SOS2, SOX10, SOX2, SOX5, SOX6, SOX9, SP1, SP3, SP7, SPAG9, SPARC, SPATA13, SPDYA, SPEG, SPG7, SPHK1, SPI1, SPO11, SPON1, SPP1, SPRED1, SPRED2, SPRY1, SPRY2,
SPRY3, SPRY4, SPTLC1, SPTLC2, SPTLC3, SQSTM1, SRC, SREBF1, SRF, SRGAP1, SRGAP2, SRGAP3, SRMS, SRPK1, SRPK2, SRRM1, SSH1, SSH2, SSH3, SSRP1, SST, STAT1, STAT2, STAT3, STAT4,
STAT5A, STAT5B, STAT6, STC1, STC2, STIM1, STK10, STK11, STK16, STK17A, STK17B, STK24, STK25, STK26, STK32A, STK32B, STK32C, STK33, STK38, STK38L, STK39, STK40, STKLD1, STMN1, STRN,
STRN3, STRN4, STUB1, STYX, STYXL1, STYXL2, SUB1, SUCLG1, SUCLG2, SUFU, SULT1B1, SULT1E1, SULT2B1, SUMO1, SUPT16H, SYK, SYN1, SYN2, SYNGAP1, SYNPO, SYNPO2, SYNPO2L, SYP, TAAR6, TAB1,
TAB2, TAC1, TACC1, TADA2A, TADA3, TAF1, TAF1L, TAGLN, TBC1D25, TBK1, TBL3, TBP, TBX1, TBX21, TCF4, TCF7L2, TCHP, TCP11, TDRD1, TDRD15, TDRD5, TDRD6, TDRD7, TEAD1, TEAD2,
TEAD3, TEAD4, TEC, TEK, TEN1-CDK3, TENT4A, TERT, TES, TESC, TESK1, TESK2, TET2, TEX10, TFAP2A, TFAP2C, TFEC, TFRC, TG, TGFA, TGFB1, TGFB1I1, TGFB2, TGFBI, TGFBR1, TGFBR2,
TGM2, TGM5, TH, THBS1, THY1, TIAM1, TIGD1, TIGD2, TIGD3, TIGD4, TIGD5, TIGD6, TIGD7, TIMP1, TIMP2, TIMP3, TIRAP, TJP1, TJP2, TLN1, TLR1, TLR10, TLR2, TLR3, TLR4,
TLR5, TLR6, TLR7, TLR8, TLR9, TMEM250, TMEM86B, TMLHE, TMX1, TMX3, TMX4, TNF, TNFAIP3, TNFRSF10A, TNFRSF10B, TNFRSF11B, TNFRSF13C, TNFRSF1A, TNFSF10, TNFSF11, TNIP2, TNNI3, TNNI3K, TNS1, TNS2,
TNS3, TNS4, TOP1, TP53, TP53AIP1, TP53BP1, TP53INP1, TP63, TP73, TPCN1, TPH1, TPR, TPTE, TPTE2, TPX2, TRADD, TRAF2, TRAF3, TRAF6, TRAF7, TRAK1, TRAT1, TRH, TRIB1, TRIB2,
TRIB3, TRIM23, TRIM24, TRIM45, TRIM63, TRIO, TRIP10, TRIP13, TRRAP, TSC1, TSC2, TSSK1B, TSSK2, TSSK3, TSSK4, TSSK6, TTK, TTN, TTR, TUSC1, TWIST1, TXK, TXN, TXN2, TXNDC11,
TXNDC16, TXNDC2, TXNDC5, TXNDC8, TXNDC9, TYK2, TYMP, TYR, TYRO3, TYROBP, TYRP1, U2AF1, U2AF1L4, UBA2, UBA52, UBB, UBC, UBE2E3, UBE2G1, UBE2I, UBE2K, UBE2L3, UBQLN1, UBTF, UCK1,
UCK2, UCKL1, UCN, UHMK1, ULK3, UNC5B, UNC5C, USF1, USF2, USP1, USP10, USP7, UTP15, VAC14, VAPA, VASP, VAV1, VAV2, VCAM1, VCAN, VCL, VCP, VDAC1, VDAC2, VDAC3,
VDR, VEGFA, VEGFB, VEGFC, VEGFD, VHL, VIM, VIP, VPS4A, VPS4B, VRK1, VRK2, VRK3, VTN, VWF, WAS, WASF1, WASL, WDFY2, WDR31, WDR4, WDR43, WDR62, WDR83, WDTC1,
WEE1, WEE2, WFDC1, WHR1, WIF1, WNK1, WNT1, WNT2, WNT2B, WNT3A, WNT4, WNT5A, WNT5B, WNT7A, WNT9A, WSCD1, WSCD2, WT1, WWOX, XBP1, XIAP, XPO1, XPO5, XRCC1, XRCC3,
XRCC4, YAP1, YARS1, YBX1, YES1, YWHAB, YWHAE, YWHAG, YWHAH, YWHAQ, YWHAZ, YY1, ZAP70, ZBTB16, ZC3HAV1, ZDHHC13, ZDHHC17, ZDHHC8, ZEB1, ZEB2, ZFP36, ZFP36L1, ZFP36L2, ZHX2, ZIC1,
ZNF277, ZNF346, ZNF804A, ZSCAN16, ZYX
